Organism: Homo sapiens
Source: Gene Ontology annotations
Aspect: biological process
Evidence codes: IMP mutant phenotype; ISS sequence or structural similarity

Genes annotated directly (2):
- LILRB4 (leukocyte immunoglobulin like receptor B4): involved in, IMP PMID:16493035
- NR5A2 (nuclear receptor subfamily 5 group A member 2): involved in, ISS

GO term: positive regulation of T cell anergy
Any process that activates or increases the frequency, rate, or extent of T cell anergy.
Identifier: GO:0002669
Synonyms: positive regulation of T lymphocyte anergy; positive regulation of T-cell anergy; positive regulation of T-lymphocyte anergy; up regulation of T cell anergy; up-regulation of T cell anergy; upregulation of T cell anergy
Parent terms: is a positive regulation of T cell tolerance induction; is a regulation of T cell anergy; is a positive regulation of lymphocyte anergy
Regulates: positively regulates T cell anergy
